Organism: Sus scrofa
Source: miEAA, miRBase Seed family mature

microRNAs (1):
ssc-miR-1842

microRNA set: UGGCUCU
